# telomerase activity

Organism: Xenopus tropicalis
Source: Gene Ontology annotations
Aspect: molecular function
Evidence codes: IBA biological aspect of ancestor; IEA electronic annotation

Catalysis of the reaction: a 2'-deoxyribonucleoside 5'-triphosphate + DNA(n) = diphosphate + DNA(n+1) using an internal RNA template that encodes the telomeric repeat sequence.

Genes annotated directly (4):
- tep1 (telomerase associated protein 1): contributes to, IBA
- terf1 (telomeric repeat binding factor (NIMA-interacting) 1): contributes to, IBA
- terf2 (telomeric repeat binding factor 2): contributes to, IBA
- tert (telomerase reverse transcriptase): enables, IEA; IBA

Identifier: GO:0003720
Synonyms: telomerase RNA reverse transcriptase activity; telomerase, catalyst
Parent terms: is a RNA-directed DNA polymerase activity
